PFOCR Pathway Figure Associations 2023
Organism: Homo sapiens
Source: Harmonizome

## PMC3048376__F2
Training Signaling Pathway Maps to Biochemical Data with Constrained Fuzzy Logic: Quantitative Analysis of Liver Cell Responses to Inflammatory Stimuli (Pathway Figure Optical Character Recognition, )
Genes: EGFR, TGFA, TRAF2, UNK

## PMC1679905__F6
Signalling routes emanating from the epidermal growth factor receptor (EGFR) (Pathway Figure Optical Character Recognition, )
Genes: EGF, EGFR, GRB2, SHE

## PMC1410804__F7
Cdc42 regulates HF differentiation and cell-cell contacts in keratinocytes by modulating the turnover of Beta-catenin and plakoglobin (Pathway Figure Optical Character Recognition, )
Genes: APC, CDC42, CDH1, LEF1

## PMC3039745__F1
TRAF6 and A20 control K63-linked ubiquitination of Beclin 1 to trigger autophagy (Pathway Figure Optical Character Recognition, )
Genes: BCL2, NFKB1, TLR4, TRAF6

## PMC2820477__F1
Schematic junctional organization and Beta-catenin signaling in CNS ECs: comparison of brain and retina (Pathway Figure Optical Character Recognition, )
Genes: ABCB1, CDH5, ESAM, PC, TSPAN12

## PMC2674738__F1
Circulating blood monocytes adhere to activated endothelium at sites of disease or injury (Pathway Figure Optical Character Recognition, )
Genes: CCR2, LPA, PC

## PMC1480427__F1
ω3 LC-PUFA and ω6 LC-PUFA biosynthetic pathways (Pathway Figure Optical Character Recognition, )
Genes: EDA, FAS, GLA

## PMC2430908__F8
Notch-Deficient Skin Induces a Lethal Systemic B-Lymphoproliferative Disorder by Secreting TSLP, a Sentinel for Epidermal Integrity (Pathway Figure Optical Character Recognition, )
Genes: PREB, RBPJ, TSLP

## PMC3023615__F2
In fibroblasts, Nod2 senses bacteria at the plasma membrane and recruits the autophagic machinery through direct interaction with ATG16L1 (Pathway Figure Optical Character Recognition, )
Genes: ALG5, ATG12, NOD2

## PMC2709380__F7
Hypothetical model of transcriptional regulation of the p21 gene and p53 pathway (Pathway Figure Optical Character Recognition, )
Genes: BCOR, SP1, ZBTB2

## PMC3185489__F1
Diagram connecting the insulin pathway and fatty acid (FA) biosynthesis (Pathway Figure Optical Character Recognition, )
Genes: FAS, IRS1, LPA, MTOR, SCD

## PMC2213224__F8
Interaction of CagA with Crk plays an important role in Helicobacter pylori-induced loss of gastric epithelial cell adhesion (Pathway Figure Optical Character Recognition, )
Genes: BRAF, CRK, CRKL, GRB2, HRAS, SRC

## PMC2597805__S3
Chemical synthesis UDP-N-acetylmuramyl pentapeptide (Park nucleotide) (Pathway Figure Optical Character Recognition, )
Genes: DCC, NHS, PC

## PMC2575467__F5
A model of KCNQ1/KCNE1 function in embryogenesis (Pathway Figure Optical Character Recognition, )
Genes: KCNE1, KCNQ1, MITF, SOX10

## PMC3026934__F2
Signaling pathway induced by Dectin-1 (Pathway Figure Optical Character Recognition, )
Genes: BCL10, CARD9, MALT1, SRC, SYK

## PMC2917731__F1
Intracellular signaling of FIP1L1/PDGFRA+ (F/P) cells (Pathway Figure Optical Character Recognition, )
Genes: CCR3, IL5RA, JAK2

## PMC2921074__F1
Modulating immune function and controlling inflammation (Pathway Figure Optical Character Recognition, )
Genes: HMGB1, JAK2, STAT3, TNF

## PMC2787730__F10
TNF- A-inducible genes that were specifically downregulated after DC treatment but not by C95 curcumin: the focal adhesion pathway (Pathway Figure Optical Character Recognition, )
Genes: CRK, FYN, ILK, PTEN, VASP

## PMC1479816__F3
Pathways involved in mesenchymal cell proliferation and differentiation induced by G protein coupled receptors (GPCRs) (Pathway Figure Optical Character Recognition, )
Genes: GRB2, MTOR, RHOA

## PMC3088358__F7
The extracellular network of proteins that control D-V patterning (Pathway Figure Optical Character Recognition, )
Genes: BMP2, BMP4, BMP7

## PMC2610259__F1
Chronic colon colitis model (Pathway Figure Optical Character Recognition, )
Genes: KEAP1, MAF, NQO1, SFN

## PMC2661789__F1
In endothelial cells, after activation, VEGFR2 is able to stimulate the AKT/mTOR signalling pathway through PI3K (Pathway Figure Optical Character Recognition, )
Genes: ELF3, MTOR, PDK1, PDK2, PTEN, RHEB

## PMC2643298__F11
Herpes simplex virus type 2 gene ICP10PK protects from apoptosis caused by NGF deprivation through inhibition of caspase-3 activation and XIAP upregulation (Pathway Figure Optical Character Recognition, )
Genes: BAG1, GRB2, XIAP

## PMC3233269__F1
PA can be generated de novo,, by sequential enzyme-catalyzed acylations of glycerol-3-phosphate, or in response to cell signaling pathways () (Pathway Figure Optical Character Recognition, )
Genes: LPA, LPP, MTOR, PC, PLD1, PTEN

## PMC2679155__F1
Integrin-RTK signaling (Pathway Figure Optical Character Recognition, )
Genes: ILK, NCK2, PTEN

## PMC1852238__F1
Role of the glutathione pathway and ABC-transporter family in drug elimination and defense from ROS-mediated oxidative stress (Pathway Figure Optical Character Recognition, )
Genes: ABCB1, ABCC1, ABCG2, GPX1

## PMC3213765__F12
Schematic of the sonic hedgehog signaling pathway (Pathway Figure Optical Character Recognition, )
Genes: SHH, SMO, SUFU

## PMC2213056__F1
AID-initiated SHM pathways (Pathway Figure Optical Character Recognition, )
Genes: MSH2, MSH6, POLN, UNG

## PMC140507__F1
The PI 3-kinase pathway by RNAi (Pathway Figure Optical Character Recognition, )
Genes: AKT1, AKT2, PDK1, PDK2, PTEN

## PMC2957472__F3
Helicobacter pylori: gastric cancer and beyond (Pathway Figure Optical Character Recognition, )
Genes: APC, CDH1, GSK3B, LRP5, LRP6, MET

